# phosphorelay sensor kinase activity

Organism: Dictyostelium discoideum
Source: Gene Ontology annotations
Aspect: molecular function
Evidence codes: IBA biological aspect of ancestor; IEA electronic annotation; IMP mutant phenotype; ISS sequence or structural similarity

Catalysis of the phosphorylation of a histidine residue in response to detection of an extracellular signal such as a chemical ligand or change in environment, to initiate a change in cell state or activity. The two-component sensor is a histidine kinase that autophosphorylates a histidine residue in its active site. The phosphate is then transferred to an aspartate residue in a downstream response regulator, to trigger a response.

Genes annotated directly (4):
- dhkA (HisK family protein kinase): enables, IMP PMID:10373524; IEA; IBA
- dhkG (HisK family protein kinase): enables, IEA
- dhkJ (HisK family protein kinase): enables, IEA
- dokA (histidine kinase): enables, IEA; IBA; ISS PMID:8670893

Genes annotated directly: enables, IEA; IBA (9):
- dhkC (HisK family protein kinase)
- dhkE (HisK family protein kinase)
- dhkD (HisK family protein kinase)
- dhkH (HisK family protein kinase)
- dhkK (HisK family protein kinase)
- dhkI-1 (HisK family protein kinase)
- dhkL (HisK family protein kinase)
- dhkF (HisK family protein kinase)
- dhkB (HisK family protein kinase)

Genes annotated directly: enables, IBA (5):
- DDB_G0270056 (hypothetical protein)
- DDB_G0273339 (hypothetical protein)
- DDB_G0273811 (hypothetical protein)
- DDB_G0291424 (hypothetical protein)
- dhkM (HisK family protein kinase)

Identifier: GO:0000155
Parent terms: is a protein histidine kinase activity; is a molecular sensor activity
